CDIN1 (Homo sapiens): relations recorded in curated interaction databases

CDIN1 interacts with APEX1 (BioGRID) [PMID 28986522]; ASF1A (IntAct/BioGRID) [PMID 24981860, 26496610, 28514442, 33961781]; ASF1B (IntAct/BioGRID/HPRD) [PMID 17353931, 24981860, 28514442, 33961781]; ATXN2 (BioGRID) [PMID 33961781]; CABIN1 (BioGRID) [PMID 24981860]; CALML5 (BioGRID) [PMID 24981860]; CDAN1 (BioGRID) [PMID 24981860]; CSTA (BioGRID) [PMID 24981860]; CUL3 (BioGRID) [PMID 35563538]; DNAJC1 (BioGRID) [PMID 33961781]; FABP5 (BioGRID) [PMID 24981860]; H3C1 (IntAct/BioGRID) [PMID 25281560]; H3C10 (IntAct/BioGRID) [PMID 25281560]; H3C11 (IntAct/BioGRID) [PMID 25281560]; H3C12 (IntAct/BioGRID) [PMID 25281560]; H3C2 (IntAct/BioGRID) [PMID 25281560]; H3C3 (IntAct/BioGRID) [PMID 25281560]; H3C4 (IntAct/BioGRID) [PMID 25281560]; H3C6 (IntAct/BioGRID) [PMID 25281560]; H3C7 (IntAct/BioGRID) [PMID 25281560]; H3C8 (IntAct/BioGRID) [PMID 25281560]; HAT1 (BioGRID) [PMID 24981860]; HELZ (BioGRID) [PMID 33961781]; HIRA (BioGRID) [PMID 24981860]; NASP (BioGRID) [PMID 24981860].
CDIN1 interacts with RBBP7 (BioGRID) [PMID 24981860]; RIF1 (BioGRID) [PMID 24981860]; S100A14 (BioGRID) [PMID 24981860]; SPDL1 (BioGRID) [PMID 33961781]; SPRR1B (BioGRID) [PMID 24981860]; TLK2 (BioGRID) [PMID 24981860]; TRIM25 (BioGRID) [PMID 29117863]; TRIM65 (BioGRID) [PMID 33961781]; TRIP13 (IntAct/BioGRID) [PMID 32296183]; UBN1 (BioGRID) [PMID 24981860]; UBN2 (BioGRID) [PMID 24981860]; USP54 (BioGRID) [PMID 33961781]; ZNF609 (BioGRID) [PMID 33961781]; ZNF703 (BioGRID) [PMID 33961781].